Organism: Homo sapiens
Source: CellMarker 2.0
Tissue: Kidney
Condition: Corticotroph tumor

Marker genes (3):
- KRT18 (keratin 18): experiment (PMID 33773184)
- KRT19 (keratin 19): experiment (PMID 33773184)
- KRT8 (keratin 8): experiment (PMID 33773184)

Cell type: Epithelial cell, Kidney, Corticotroph tumor
Cell Ontology: CL:0000066
Papers: A human ACTH-secreting corticotroph tumoroid model: Novel Human ACTH-Secreting Tumor Cell in vitro Model. EBioMedicine 2021 (PMID 33773184)
